Organism: Drosophila melanogaster
Source: GTRD 18.06 (part 1 of 3)
Method: at least one ChIP-seq meta-cluster of the factor in the promoter, -1000 to +100 bp from the transcription start site

Bound genes (6758):
128up, 14-3-3epsilon, 14-3-3zeta, 140up, 5-HT1A, 5-HT2A, 5-HT7, a, a10, a6, AANATL2, aay, ab, Abcd3, abd-A, Abd-B, Abl, Abp1, ac, Ac78C, Acadvl, Acat1, Acbp1, Acbp2, ACC,
AcCoAS, Ace, Acer, achi, Achl, Ack, Acn, Acox3, Acox57D-d, Acox57D-p, Acp63F, Acph-1, acs, Acsl, Acsx1R, Acsx2, Act42A, Act5C, Actbeta, Actn, ACXD, Acyp2, Ada2a, Adar, ADD1,
Adf1, Adgf-A2, Adi1, Adk2, Adk3, adp, Adsl, Ae2, Aef1, aft, Afti, AGBE, AgmNAT, ago, AGO1, AGO2, Agpat1, Agpat2, Agpat3, Agpat4, Agps, agt, AIMP1, Ak1, Ak2,
Ak3, Ak6, Akap200, Akh, akirin, Akt, al, AlaRS, AlaRS-m, Alas, Ald1, Aldh-III, Alg11, Alg12, Alg13, Alg3, Alg9, Alh, alien, ALiX, Alk, AlkB, Alms1a, Alp1, Alp12,
alph, alpha-Catr, alpha-Est10, alpha-Est8, alpha-Man-Ia, alpha-Man-IIb, alpha-PheRS, alpha4GT1, alphaTub84B, Alr, alt, amd, amn, AMPdeam, Amph, AMPKalpha, amrt, Amun, amx, ana, ana1, ana2, ana3, Ance, anchor,
Ank, Ank2, Ankle2, anox, Anp, Ant2, Antp, AnxB11, AnxB9, aop, aos, AOX2, AOX4, ap, AP-1mu, AP-1sigma, Apc, Apc2, aph-1, aPKC, Aplip1, app, Appl, Aprt, Aps,
apt, Apt1, Aptx, AQP, ara, aralar1, Arc1, Arc2, Arf1, Arf6, ArfGAP1, ArfGAP3, Arfip, Arfrp1, Argk1, Argk2, Arglu1, ArgRS, ArgRS-m, ari-1, Arl2, Arl5, arm, Arms, Arp1,
Arp2, Arp53D, Arpc1, Arpc4, Art1, Art4, Art7, aru, arx, Asap, Asator, Asciz, asf1, ash2, AsnRS, AsnRS-m, AsnS, Asph, ASPP, aspr, AspRS, AspRS-m, asrij, asRNA:bsAS, asRNA:CR11538,
asRNA:CR32252, asRNA:CR42254, asRNA:CR42871, asRNA:CR43257, asRNA:CR43426, asRNA:CR43463, asRNA:CR43465, asRNA:CR43466, asRNA:CR43467, asRNA:CR43469, asRNA:CR43470, asRNA:CR43481, asRNA:CR43609, asRNA:CR43629, asRNA:CR43723, asRNA:CR43809, asRNA:CR43833, asRNA:CR43875, asRNA:CR43889, asRNA:CR43898, asRNA:CR43933, asRNA:CR43957, asRNA:CR43959, asRNA:CR43964, asRNA:CR44018,
asRNA:CR44019, asRNA:CR44031, asRNA:CR44065, asRNA:CR44093, asRNA:CR44095, asRNA:CR44124, asRNA:CR44169, asRNA:CR44224, asRNA:CR44293, asRNA:CR44340, asRNA:CR44368, asRNA:CR44370, asRNA:CR44375, asRNA:CR44381, asRNA:CR44390, asRNA:CR44416, asRNA:CR44429, asRNA:CR44431, asRNA:CR44653, asRNA:CR44724, asRNA:CR44841, asRNA:CR44843, asRNA:CR44960, asRNA:CR44962, asRNA:CR44982,
asRNA:CR44989, asRNA:CR44990, asRNA:CR44996, asRNA:CR45008, asRNA:CR45009, asRNA:CR45108, asRNA:CR45124, asRNA:CR45126, asRNA:CR45129, asRNA:CR45132, asRNA:CR45134, asRNA:CR45140, asRNA:CR45142, asRNA:CR45143, asRNA:CR45163, asRNA:CR45175, asRNA:CR45182, asRNA:CR45185, asRNA:CR45198, asRNA:CR45270, asRNA:CR45281, asRNA:CR45341, asRNA:CR45342, asRNA:CR45350, asRNA:CR45376,
asRNA:CR45396, asRNA:CR45479, asRNA:CR45481, asRNA:CR45518, asRNA:CR45520, asRNA:CR45525, asRNA:CR45535, asRNA:CR45612, asRNA:CR45620, asRNA:CR45623, asRNA:CR45629, asRNA:CR45712, asRNA:CR45714, asRNA:CR45804, asRNA:CR45806, asRNA:CR45815, asRNA:CR45828, asRNA:CR45868, asRNA:CR45874, asRNA:CR45889, asRNA:CR45891, asRNA:CR45895, asRNA:CR45908, asRNA:CR45909, asRNA:CR45928,
asRNA:CR45929, asRNA:CR45943, asRNA:CR45951, asRNA:CR45952, asRNA:CR45969, asRNA:CR45970, asRNA:CR46005, asRNA:CR46067, asRNA:CR46082, asRNA:CR46093, asRNA:CR46104, asRNA:CR46107, asRNA:CR46145, asRNA:CR46255, asRNA:CR46262, asRNA:CR46263, ast, AstA-R1, AstC, asun, Asx, Atac1, Atac3, Atat, ATbp,
Ate1, Atet, Atg1, Atg12, Atg13, Atg14, Atg16, Atg18a, Atg18b, Atg2, Atg3, Atg5, Atg6, Atg8a, Atg8b, atilla, atl, ato, atos, Atox1, ATP6AP2, ATP7, ATP8A, ATP8B, Atpalpha,
ATPCL, ATPsynB, ATPsynbeta, ATPsynC, ATPsynCF6, ATPsynD, ATPsyndelta, ATPsynE, ATPsynF, ATPsynG, ATPsyngamma, AttA, Atu, Atx2, Atxn7, aurA, aux, ave, Awh, Axn, axo, Axs, Axud1, azot, B-H1,
B-H2, B4, B52, b6, bab2, babo, babos, Bacc, bai, Baldspot, ball, bam, bap, Bap170, Bap55, Bap60, barc, bark, baz, bbg, BBIP1, BBS1, bbx, bc10, Bcat,
bcd, BckdhA, BCL7-like, bcn92, bdg, Bdp1, bdwf, be, BEAF-32, beat-Ia, beat-IIa, beat-IIIa, beat-IIIb, beat-IIIc, beat-Va, beat-Vb, beat-Vc, bel, Bem46, ben, bero, Best1, Best2, Bet3, beta'COP,
beta-Man, beta-PheRS, beta4GalNAcTA, betaCOP, betaGlu, betaTub56D, betaTub97EF, BG642312, Bgb, bi, bib, bic, BicC, Bicra, bif, bigmax, Bin1, bin3, bip1, bisc, Bka, Blimp-1, Blos2, blot, blow,
blp, blw, bmm, bnb, BNIP3, bnl, bocks, BOD1, boi, bol, bonsai, Boot, BORCS6, BORCS7, bou, bowl, br, Br140, brat, Brca2, Brd, Brd8, Brf, brk, Brms1,
brp, bru2, bru3, Bruce, brun, BRWD3, brwl, bs, bsf, bsk, BTBD9, BtbVII, btd, BthD, Btk, Btnd, btsz, btz, Bub1, Bub3, BubR1, Buffy, bug, Bug22, Bulli,
bun, bur, bves, bwa, Bx, Bx42, by, byn, bys, c(3)G, c11.1, c12.1, c12.2, C15, C1GalTA, C3G, C901, ca, Ca-alpha1D, Ca-Ma2d, CaBP1, cac, cactin, cad, Cad74A,
Cad86C, Cad87A, Cad88C, Cad96Ca, Cad96Cb, Cad99C, CadN, Caf1-105, Caf1-180, Caf1-55, CAH2, CAH3, CAHbeta, CalpA, CalpC, caly, cana, CanB, CAP, Cap-D2, Cap-H2, Caper, Capr, caps, capt,
capu, cas, CASK, Catsup, caup, cav, CBP, Cbp20, Cbp80, Cbs, cbt, CCAP-R, Ccdc114, Ccdc85, CCHa1-R, Ccm3, CCT1, CCT2, CCT4, CCT5, CCT7, CCT8, CD98hc, Cda4, Cda5,
CDase, Cdc27, Cdc2rk, Cdc37, Cdc42, Cdc50, Cdc6, Cdc7, cdi, Cdk2, CDK2AP1, Cdk4, Cdk7, Cdk9, ced-6, CenB1A, CenG1A, Cep135, Cerk, cert, cerv, Cf2, Cftr, CG10005, CG10011,
CG10019, CG10026, CG10038, CG10055, CG10077, CG10089, CG10098, CG10126, CG10137, CG10139, CG10147, CG10151, CG10171, CG10175, CG10177, CG10194, CG10208, CG10209, CG10211, CG10214, CG10232, CG10237, CG1024, CG10254, CG10283,
CG10286, CG10311, CG10332, CG10333, CG10336, CG10337, CG10340, CG10344, CG10345, CG10347, CG10348, CG10353, CG10365, CG10366, CG10375, CG10413, CG10418, CG10428, CG10433, CG10435, CG10445, CG10462, CG10466, CG10470, CG10479,
CG10508, CG10510, CG10512, CG10527, CG10543, CG10550, CG10555, CG10559, CG10565, CG10570, CG10581, CG10584, CG10589, CG10600, CG10602, CG10616, CG10628, CG10631, CG10657, CG10660, CG10663, CG10702, CG10713, CG10731, CG10737,
CG1074, CG10802, CG10803, CG10804, CG10809, CG10864, CG10866, CG10874, CG10877, CG10898, CG10903, CG10904, CG10914, CG10936, CG10939, CG10947, CG10948, CG10949, CG10959, CG10973, CG10979, CG11030, CG11034, CG11035, CG11044,
CG1105, CG11050, CG11052, CG11069, CG11076, CG11089, CG11099, CG11109, CG11122, CG11123, CG11125, CG11145, CG11147, CG11151, CG11158, CG1116, CG11168, CG11170, CG11178, CG11180, CG11200, CG11241, CG11247, CG11257, CG11263,
CG11267, CG11275, CG11279, CG11309, CG11317, CG11342, CG11353, CG11356, CG11357, CG1136, CG11360, CG11367, CG11378, CG11380, CG11382, CG11396, CG11398, CG11403, CG11409, CG11413, CG11414, CG11417, CG1142, CG1143, CG11437,
CG11438, CG11444, CG11454, CG1146, CG11474, CG11498, CG11523, CG11537, CG11550, CG11555, CG11560, CG11562, CG11563, CG11583, CG11593, CG11594, CG11597, CG11601, CG11608, CG11619, CG11638, CG11655, CG11674, CG11686, CG11699,
CG11700, CG11714, CG1172, CG11737, CG11741, CG11755, CG11756, CG11768, CG11777, CG11779, CG11790, CG11791, CG11811, CG11815, CG11825, CG11836, CG11839, CG11842, CG11843, CG11857, CG11858, CG11882, CG11883, CG11885, CG11899,
CG11905, CG11927, CG11951, CG11961, CG11964, CG11970, CG11975, CG11980, CG11983, CG12009, CG12010, CG12016, CG12017, CG12054, CG12056, CG12065, CG12071, CG12075, CG12081, CG12091, CG12093, CG12096, CG12112, CG12118, CG12128,
CG12129, CG12155, CG12159, CG12164, CG12194, CG12206, CG12213, CG12224, CG12236, CG12237, CG12268, CG12290, CG12299, CG12316, CG1236, CG12375, CG12379, CG12384, CG12391, CG12395, CG12402, CG12520, CG12523, CG12531, CG12560,
CG12567, CG12576, CG12581, CG12605, CG12608, CG12617, CG12643, CG12698, CG12702, CG12708, CG1271, CG12713, CG12716, CG12725, CG12728, CG12730, CG12744, CG1275, CG12768, CG12769, CG12773, CG12783, CG12814, CG12818, CG12826,
CG12828, CG12848, CG12849, CG12851, CG12895, CG12896, CG12910, CG12920, CG12935, CG12947, CG12948, CG12964, CG12974, CG12984, CG12986, CG1299, CG12991, CG12994, CG13001, CG13002, CG13003, CG13004, CG13005, CG13016, CG13018,
CG13023, CG13024, CG13028, CG13041, CG13042, CG13045, CG13046, CG13047, CG13050, CG13055, CG13060, CG13064, CG13082, CG13083, CG13085, CG13086, CG13096, CG13097, CG13101, CG13108, CG13116, CG13117, CG13124, CG13151, CG13168,
CG13185, CG13192, CG13204, CG13228, CG1324, CG13252, CG13258, CG13272, CG13280, CG13284, CG13287, CG13293, CG13297, CG13300, CG13314, CG13318, CG13339, CG13364, CG13373, CG13377, CG13380, CG13384, CG13390, CG13392, CG13398,
CG13427, CG13430, CG13443, CG13454, CG13484, CG13501, CG13502, CG13506, CG13510, CG13511, CG13516, CG13531, CG13532, CG13538, CG1354, CG13551, CG13560, CG13562, CG13575, CG13585, CG1360, CG13601, CG13603, CG13605, CG13606,
CG13609, CG13622, CG13623, CG13627, CG13630, CG13631, CG13640, CG13643, CG13653, CG13654, CG13667, CG13671, CG13675, CG13676, CG1368, CG13685, CG13689, CG13690, CG13692, CG13698, CG13699, CG13705, CG1371, CG13720, CG13722,
CG13728, CG13731, CG13737, CG13739, CG13742, CG13743, CG13751, CG13775, CG13784, CG13801, CG13806, CG13837, CG13841, CG13847, CG13850, CG13856, CG13862, CG13868, CG13875, CG13876, CG13893, CG13894, CG13895, CG13896, CG13901,
CG13907, CG13912, CG13917, CG13920, CG13921, CG13928, CG13931, CG13937, CG13949, CG13978, CG13982, CG13995, CG13996, CG14050, CG1407, CG14074, CG14102, CG14105, CG14109, CG14118, CG14130, CG14131, CG14132, CG14135, CG1416,
CG14186, CG14187, CG14191, CG14194, CG14196, CG14200, CG14204, CG14207, CG14210, CG14218, CG14223, CG14234, CG14253, CG14257, CG14270, CG14275, CG14282, CG14285, CG14286, CG14301, CG14304, CG14312, CG14314, CG14315, CG14316,
CG14321, CG14327, CG14339, CG14395, CG14397, CG1440, CG14401, CG14406, CG14408, CG1441, CG14411, CG14414, CG14431, CG14434, CG14435, CG14439, CG14440, CG14441, CG14442, CG14450, CG14478, CG14502, CG14505, CG14511, CG14515,
CG14535, CG14543, CG14545, CG14561, CG14567, CG14598, CG14609, CG14625, CG14635, CG14636, CG14641, CG14646, CG14647, CG14664, CG14668, CG14683, CG14693, CG14696, CG14711, CG14721, CG14757, CG14760, CG14764, CG14770, CG14777,
CG14778, CG14795, CG14803, CG14805, CG14810, CG14818, CG14830, CG14853, CG14855, CG14856, CG1486, CG14866, CG14879, CG14903, CG1492, CG14926, CG14933, CG14937, CG14960, CG14965, CG14966, CG14968, CG14969, CG14971, CG14995,
CG15005, CG15012, CG15021, CG15024, CG15025, CG15027, CG1504, CG15046, CG15059, CG15073, CG15080, CG15083, CG15084, CG15093, CG15096, CG15098, CG15099, CG15107, CG15111, CG15117, CG15118, CG15120, CG1513, CG15130, CG15152,
CG15160, CG15211, CG15236, CG15247, CG15249, CG15269, CG15279, CG15282, CG15306, CG15317, CG1532, CG15343, CG15356, CG15362, CG15365, CG15375, CG15386, CG15387, CG15390, CG15404, CG15414, CG1542, CG15431, CG15432, CG15435,
CG15439, CG1544, CG15445, CG15465, CG15515, CG15528, CG15535, CG15544, CG15545, CG15546, CG15554, CG15561, CG15594, CG15601, CG15615, CG15628, CG15629, CG15646, CG15649, CG15653, CG15673, CG15706, CG15708, CG1571, CG15715,
CG15717, CG1572, CG15740, CG15742, CG15743, CG15747, CG1575, CG15765, CG15771, CG15784, CG15803, CG15814, CG15822, CG15877, CG15879, CG15890, CG15891, CG15894, CG15905, CG15922, CG15927, CG1598, CG1607, CG1628, CG1632,
CG1636, CG1637, CG1640, CG1662, CG1663, CG16700, CG1671, CG16711, CG16717, CG16721, CG16736, CG16753, CG1677, CG16779, CG16786, CG16787, CG16798, CG16813, CG16824, CG16890, CG16903, CG16952, CG16956, CG16959, CG16974,
CG1698, CG16989, CG17002, CG17019, CG17027, CG17028, CG1703, CG17032, CG17059, CG17065, CG17068, CG17078, CG17104, CG17105, CG17121, CG17124, CG17127, CG17129, CG17159, CG17162, CG17163, CG17167, CG17168, CG17207, CG17211,
CG17219, CG17224, CG17264, CG17266, CG17271, CG17272, CG17287, CG17290, CG17292, CG17294, CG17321, CG17325, CG17327, CG17328, CG17343, CG17364, CG17378, CG1738, CG17385, CG1750, CG17544, CG17549, CG17562, CG17574, CG17597,
CG17600, CG17612, CG17625, CG17636, CG1764, CG17646, CG17648, CG17652, CG17660, CG17672, CG17681, CG17707, CG17712, CG17721, CG17724, CG17734, CG17746, CG17768, CG17776, CG17778, CG17786, CG17816, CG17834, CG1785, CG1789,
CG17896, CG17919, CG17928, CG17977, CG17985, CG18011, CG18048, CG1806, CG18088, CG18094, CG1812, CG18132, CG18190, CG18213, CG1824, CG18259, CG18273, CG18302, CG18343, CG1847, CG1850, CG18508, CG18528, CG18547, CG18549,
CG18596, CG18622, CG18641, CG18659, CG18661, CG18662, CG18731, CG18749, CG18766, CG18809, CG1888, CG1907, CG1909, CG1910, CG1943, CG1951, CG1965, CG1971, CG1998, CG2003, CG2004, CG2006, CG2017, CG2059, CG2076,
CG2082, CG2100, CG2116, CG2121, CG2124, CG2126, CG2129, CG2145, CG2147, CG2150, CG2162, CG2182, CG2186, CG2200, CG2201, CG2202, CG2211, CG2217, CG2224, CG2225, CG2246, CG2247, CG2310, CG2321, CG2519,
CG2604, CG2608, CG2614, CG2641, CG2663, CG2701, CG2747, CG2765, CG2790, CG2812, CG2816, CG2818, CG2841, CG2852, CG2865, CG2875, CG2887, CG2889, CG2906, CG2924, CG2926, CG2931, CG2938, CG2961, CG2962,
CG2991, CG2993, CG30015, CG30016, CG30020, CG30022, CG30062, CG30076, CG3008, CG30089, CG3009, CG30099, CG30105, CG30109, CG30116, CG30120, CG30122, CG30156, CG30158, CG30159, CG30161, CG3021, CG30269, CG30273, CG30283,
CG30289, CG30323, CG30349, CG3036, CG30373, CG30377, CG30379, CG3038, CG30380, CG30389, CG3040, CG30403, CG30419, CG30427, CG30428, CG30429, CG30440, CG30458, CG30460, CG30466, CG30467, CG30472, CG30491, CG30495, CG30496,
CG3061, CG3065, CG3085, CG3091, CG3097, CG31021, CG31036, CG31038, CG3104, CG31041, CG31064, CG31075, CG31076, CG3108, CG31098, CG31100, CG31102, CG31103, CG31121, CG31122, CG31125, CG31126, CG31140, CG31141, CG31145,
CG31176, CG3119, CG31195, CG31211, CG31220, CG31221, CG31224, CG31230, CG31251, CG31262, CG31278, CG31279, CG31287, CG31301, CG31313, CG31342, CG31344, CG31360, CG31381, CG31388, CG31436, CG31457, CG31460, CG3149, CG31493,
CG31510, CG31516, CG31522, CG31523, CG31524, CG31549, CG31559, CG3156, CG31606, CG31626, CG3163, CG31633, CG31637, CG31638, CG3165, CG31650, CG31674, CG31678, CG31688, CG31689, CG31710, CG31715, CG31717, CG31729, CG31743,
CG31751, CG31759, CG31760, CG31776, CG31789, CG31793, CG31798, CG31800, CG31808, CG31809, CG3184, CG31848, CG31869, CG31871, CG31883, CG31886, CG31913, CG31922, CG31928, CG31937, CG31955, CG31957, CG31974, CG3198, CG31997,
CG32017, CG32022, CG32032, CG32052, CG32054, CG32066, CG32069, CG32085, CG32091, CG32095, CG32104, CG32107, CG32115, CG32137, CG32170, CG32182, CG32191, CG3223, CG32237, CG3224, CG32241, CG32243, CG32248, CG32249, CG3226,
CG32262, CG32263, CG32264, CG32280, CG32284, CG32301, CG32302, CG32313, CG32318, CG32333, CG32344, CG32365, CG32369, CG32447, CG32452, CG3246, CG32473, CG32500, CG32512, CG3253, CG32533, CG32547, CG32554, CG32572, CG32573,
CG32579, CG32590, CG32599, CG32638, CG32645, CG32647, CG32694, CG32700, CG32706, CG32708, CG32750, CG32767, CG3277, CG32795, CG3281, CG32812, CG32813, CG32814, CG32816, CG32832, CG3285, CG32856, CG32944, CG32982, CG33062,
CG3308, CG33080, CG3309, CG33095, CG33096, CG33107, CG33110, CG33111, CG33116, CG33120, CG33136, CG33144, CG33155, CG33169, CG33170, CG33177, CG33178, CG33181, CG33203, CG33228, CG33272, CG3328, CG33284, CG33331, CG33332,
CG3335, CG3337, CG33453, CG33465, CG33469, CG33474, CG3349, CG33493, CG33523, CG33543, CG3358, CG33658, CG33672, CG33679, CG3368, CG33721, CG33722, CG33725, CG33770, CG33774, CG33775, CG33792, CG3386, CG33914, CG33932,
CG33939, CG33941, CG3397, CG33978, CG33981, CG33995, CG34005, CG34007, CG34015, CG3402, CG34025, CG34034, CG34038, CG34039, CG34054, CG34056, CG3407, CG3408, CG34106, CG34112, CG34115, CG34132, CG34133, CG34135, CG34136,
CG34140, CG34150, CG34164, CG34165, CG34174, CG34179, CG34183, CG3420, CG34201, CG34203, CG34208, CG34210, CG34213, CG34220, CG34221, CG34224, CG34244, CG34250, CG34253, CG34256, CG34299, CG3430, CG34301, CG34305, CG34308,
CG34310, CG34313, CG34345, CG34347, CG34348, CG34353, CG3436, CG3437, CG34370, CG34375, CG34396, CG34398, CG34417, CG34445, CG34446, CG34447, CG34451, CG34454, CG3448, CG3505, CG3511, CG3546, CG3548, CG3552, CG3556,
CG3558, CG3566, CG3587, CG3588, CG3589, CG3594, CG3603, CG3609, CG3618, CG3625, CG3626, CG3630, CG3632, CG3634, CG3638, CG3649, CG3651, CG3655, CG3662, CG3698, CG3699, CG3700, CG3702, CG3703, CG3704,
CG3719, CG3726, CG3732, CG3740, CG3744, CG3746, CG3748, CG3760, CG3776, CG3777, CG3788, CG3792, CG3808, CG3815, CG3817, CG3823, CG3829, CG3842, CG3847, CG3857, CG3860, CG3862, CG3880, CG3894, CG3902,
CG3909, CG3918, CG3919, CG3961, CG4000, CG40006, CG40045, CG40191, CG4020, CG4022, CG4036, CG4041, CG4049, CG4074, CG4080, CG4101, CG41099, CG4115, CG4119, CG4133, CG41520, CG4174, CG4186, CG4194, CG4198,
CG4199, CG4210, CG42233, CG42237, CG42238, CG42239, CG42240, CG42258, CG42260, CG42268, CG42269, CG42272, CG4230, CG42305, CG42306, CG42307, CG42319, CG42327, CG42329, CG42331, CG42336, CG42337, CG42340, CG42342, CG42353,
CG42360, CG42361, CG42371, CG4239, CG42399, CG42402, CG42445, CG42450, CG42486, CG42488, CG42502, CG42507, CG42512, CG42516, CG42518, CG42524, CG42541, CG42542, CG42553, CG42561, CG42562, CG42564, CG42565, CG42568, CG42588,
CG42594, CG42613, CG42637, CG42663, CG4267, CG42673, CG42674, CG42680, CG42693, CG42694, CG42699, CG42700, CG42709, CG42714, CG42724, CG42740, CG42741, CG42747, CG42748, CG42750, CG42763, CG42784, CG42788, CG42798, CG42806,
CG42808, CG4281, CG42810, CG42813, CG42821, CG42823, CG42832, CG42837, CG42846, CG4286, CG4287, CG4291, CG4293, CG4294, CG4297, CG43051, CG43052, CG43062, CG43072, CG43078, CG43092, CG43093, CG43102, CG43116, CG43121,
CG4313, CG43131, CG43163, CG4318, CG43191, CG43192, CG43203, CG43229, CG4324, CG43246, CG43248, CG43293, CG4332, CG43325, CG43326, CG43333, CG43341, CG43348, CG43366, CG43386, CG43394, CG43407, CG4360, CG43658, CG43693,
CG43707, CG43709, CG43732, CG43736, CG43737, CG4374, CG43740, CG43759, CG43783, CG43795, CG43844, CG43845, CG43850, CG43861, CG43867, CG43886, CG43897, CG43901, CG4393, CG43954, CG43980, CG44000, CG44001, CG44008, CG44037,
CG44085, CG44094, CG44098, CG44153, CG44174, CG44194, CG44249, CG44253, CG44286, CG44325, CG4440, CG44438, CG4452, CG4456, CG44569, CG4467, CG44774, CG44838, CG4496, CG45002, CG4502, CG45045, CG45049, CG45064, CG45065,
CG45069, CG45084, CG45086, CG45087, CG45088, CG45092, CG45099, CG45100, CG45218, CG45263, CG4537, CG4553, CG4554, CG45544, CG4558, CG4565, CG4576, CG4592, CG4596, CG4598, CG4610, CG4612, CG4615, CG4619, CG4622,
CG46244, CG4627, CG4629, CG4630, CG46306, CG46307, CG46309, CG46311, CG46312, CG46314, CG46315, CG46316, CG46317, CG46319, CG46320, CG46321, CG46339, CG4645, CG4658, CG4666, CG4676, CG4678, CG4679, CG4702, CG4707,
CG4733, CG4766, CG4806, CG4820, CG4842, CG4853, CG4860, CG4880, CG4887, CG4896, CG4914, CG4927, CG4928, CG4942, CG4945, CG4949, CG4968, CG4970, CG4972, CG4975, CG4984, CG4991, CG4995, CG4998, CG5001,
CG5002, CG5003, CG5004, CG5013, CG5065, CG5068, CG5087, CG5089, CG5098, CG5112, CG5114, CG5116, CG5126, CG5131, CG5149, CG5151, CG5160, CG5174, CG5180, CG5191, CG5196, CG5199, CG5214, CG5217, CG5235,
CG5254, CG5273, CG5276, CG5281, CG5290, CG5326, CG5339, CG5346, CG5355, CG5381, CG5382, CG5390, CG5391, CG5439, CG5445, CG5455, CG5478, CG5493, CG5498, CG5500, CG5509, CG5510, CG5516, CG5521, CG5535

Factor: grh (grainy head)
